Organism: Mus musculus
Source: miEAA, miRWalk Pathways mature

microRNAs (26):
mmu-miR-7b-5p, mmu-miR-101a-3p, mmu-mir-29a, mmu-let-7b-5p, mmu-miR-15a-5p, mmu-miR-181a-5p, mmu-miR-106b-5p, mmu-miR-146a-5p, mmu-miR-93-5p, mmu-miR-425-5p, mmu-miR-709, mmu-mir-483, mmu-miR-466h-5p, mmu-miR-149-5p, mmu-miR-340-5p, mmu-miR-136-5p, mmu-miR-106a-5p, mmu-miR-758-3p, mmu-miR-145a-5p, mmu-miR-483-5p, mmu-miR-541-5p, mmu-miR-324-3p, mmu-miR-297a-5p, mmu-miR-19b-3p, mmu-miR-20a-5p,
mmu-miR-17-5p

microRNA set: WP10 IL 9 signaling pathway
